Bdp1 (B double prime 1, subunit of RNA polymerase III transcription initiation factor IIIB)
Mus musculus, RegNetwork

Targets (26):
Brf1, Brf2, Eea1, Gtf3c1, Gtf3c3, Gtf3c4, Lzts1, Polr1c, Polr2e, Polr2f, Polr2h, Polr2k, Polr2l, Polr3a, Polr3b, Polr3d, Polr3e, Polr3f, Polr3g, Polr3h, Polr3k, Snapc1, Snapc2, Snapc3, Tbp,
Zfp143
